Organism: Homo sapiens
Source: ChEA3 tissue library, cervix
Content: genes co-expressed with the factor in samples of this tissue

Co-expressed genes (300):
RSPO4, FLRT3, QRFPR, ARB2BP, RIPPLY2, HMGA2, DCBLD2, STEAP1B, BNIP3P17, LAMA3, GABRA5, KCNQ5, RAB38, RPS26P4, INPP4B, GYG1P1, ESX1, GPAT2, TGFA, MATN3, PTBP3, EMB, SORCS3, LHX1, TBX18,
PTHLH, MYH16, FBXL21P, LAMC2, ADGRF4, ITGA6, SLITRK6, EFNB2, ZBED2, GYG1P3, OR2W3, PPP1R14C, CTCFL, CTSV, S100A14, BCRP4, FAM3C2P, STEAP1, BNC1, AC087762.1, NETO1, BEX1, FGF5, ELAVL2, MYO1B,
SERPINB5, MRGPRX3, RPL7AP28, EVA1A, HMGA1P1, COL22A1, CDH3, NKX1-2, RP11-402P6.12, KRT19P1, ALDH1A3, LL0XNC01-221F2.2, PSMC1P9, CDHR1, ASIC2, OVOL2, STK24P1, MRPL30P1, NKX2-4, GALNT3, FGFBP1, ACTG1P11, ACTG1P2, PSPC1P2, CDC50B,
KDF1, LRRC8C, PPIAP9, BEX2, RPSAP52, PNLIPRP3, AJAP1, ARL4C, LHX6, HSPE1P3, GJB2, F3, PRNP, WIF1, RBM46, RP11-478C6.6, ZNF878, CGB8, C1orf116, RGS20, FLRT2, APCDD1L, TRNP1, PCDHAC1, THBS1,
ANKRD20A10P, NRCAM, ALCAM, VSTM2L, GPR180, MBOAT2, CYGB, C14orf39, FST, CDS1, PRR18, CTSC, FDX1P1, SERPINB7, MOB3B, HNRNPA1P26, TFPI2, HMGN2P31, SH2D5, RP11-420K14.3, XDH, SERPINB2, HNRNPA1P8, PHYHIPL, HNRNPA1P33,
ARHGAP29, MMP1, CST6, NAA50, EEF1A1P1, B3GNT5, DUX4L34, ANXA2, FERMT1, CPNE4, HTR7, COL17A1, PTPRZ1, BMS1P15, ITGB6, HTR1B, AC079776.4, PLPPR5, GPR87, RP11-83M16.3, AC008522.1, GINS1, PCNPP3, INSYN2B, TMEM125,
SUPT16HP1, S100A2, RP11-1070B7.2, ACTBL2, EMP1, C18orf54, AD000091.3, CTC-454I21.3, CAMK2N1, SPCS3, CYP24A1, ARMC10P1, LPAR3, GS1-44D20.1, KHSRPP1, PAK2, TMA16P1, NET1, P2RY2, ZNF518B, NEFHP1, RMI1, OSTF1P1, CDC42, TSPAN1,
XIRP2, FHOD3, FAM3C, GSTP1, LDHAP5, CNN2P4, GPR19, AC005336.4, EPCAM, BMAL2, CNTN1, RP11-82H13.2, BMS1P13, ZNF560, SDR42E1, ARF6, NPBWR1, ARRDC4, ARL6, AFAP1L2, SLFN13, IGKV1OR-2, TP63, DCK, EEF1A1P27,
HSD17B3, AC008268.2, UAP1, RP11-1378G18.1, BNIP3P4, MAGEE1, NAA20, OCIAD2, PTPN1, MAJIN, RP11-665C16.9, ARSI, YWHAZ, BLCAP, RPL36AP15, TUBAL3, HAS2, MTSS1, DSG2, VEGFC, ELOVL4, GS1-184P14.2, MAP3K9, RP11-85G20.2, ITCH,
KRT6A, GOLT1A, CAP1, SLC2A9, RP11-478C6.5, CGB7, CLDN7, CDH1, VAPB, ZNF658B, ZNF542P, SOX9, ANXA8, HNRNPA1P34, EPHB2, NIPAL1, CYCSP39, RPL41P2, ANXA2P1, CAV2, STK39, AC004556.1, PDCL3P3, ALOXE3, FOXD1,
GNPNAT1, TSPAN16, STK24, LNX2, GCK, CAV1, GALNT14, ARHGEF35, IGFBPL1, CTSE, HNRNPA1P63, GSTCD, IRF6, SSR3, PFN2, NHLRC1, CALM2P4, ETS1, PPP4R4, RPL23AP69, GCNT1, YWHAB, ZNF658, PRKCQ, EDARADD,
RP11-295P22.2, CRYBG1, TJP2, CD2AP, PCDHA11, RP11-196I18.3, NDFIP2, CNTNAP3P2, CCND2, ANXA3, BTBD7, CXorf49, CXorf49B, ISM2, RP11-760D2.7, HCG4, RAP1GDS1, CDK15, ARSJ, ELK3, PAQR9, PLXNA2, POU4F1, GPR39, UBE2K

Transcription factor: ZNF732 (zinc finger protein 732)
